hexosaminidase activity
Homo sapiens, Harmonizome dataset GO Molecular Function Annotations 2015

Catalysis of the cleavage of hexosamine or N-acetylhexosamine residues (e.g. N-acetylglucosamine) residues from gangliosides or other glycoside oligosaccharides. (Gene Ontology, GO_0015929)

Link: http://amigo.geneontology.org/amigo/term/GO:0015929
Set type: molecular function

Genes (15):
- CD44 (CD44 molecule (IN blood group))
- CEMIP (cell migration inducing hyaluronidase 1)
- GM2A (ganglioside GM2 activator)
- HEXA (hexosaminidase subunit alpha)
- HEXB (hexosaminidase subunit beta)
- HEXD (hexosaminidase D)
- HYAL1 (hyaluronidase 1)
- HYAL2 (hyaluronidase 2)
- HYAL3 (hyaluronidase 3)
- HYAL4 (hyaluronidase 4)
- NAGA (alpha-N-acetylgalactosaminidase)
- NAGLU (N-acetyl-alpha-glucosaminidase)
- NAGPA (N-acetylglucosamine-1-phosphodiester alpha-N-acetylglucosaminidase)
- OGA (O-GlcNAcase)
- SPAM1 (sperm adhesion molecule 1)
